Gene list: increased purine levels
Species: Homo sapiens
Database: Harmonizome dataset HPO Gene-Disease Associations
Link: http://compbio.charite.de/hpoweb/showterm?id=HP:0004368
Set type: phenotype
Association: gene-phenotype associations by mapping disease genes to disease phenotypes
Measurement: association by data aggregation

Genes (16):
ALDOB ALMS1 CLDN16 G6PC1 HNF1B HPRT1 MUC1 PFKM PPARG PPP1R3A PRPS1 REN SARS2 SLC37A4 TNFRSF11B UMOD
